Organism: Homo sapiens
Source: DrugCentral

Targets (4):
- ADRA2A (adrenoceptor alpha 2A): agonist; mechanism of action; gpcr
- ADRA2C (adrenoceptor alpha 2C): agonist; mechanism of action; gpcr
- ADRA1D (adrenoceptor alpha 1D): agonist; pKi 5.6; gpcr
- ADRA2B (adrenoceptor alpha 2B): agonist; mechanism of action; gpcr

Compound: corbadrine
